Organism: Homo sapiens
Source: miEAA, GO Annotations indirect mature

microRNAs (15):
- hsa-miR-10b-5p
- hsa-miR-122-5p
- hsa-miR-1253
- hsa-miR-1343-5p
- hsa-miR-196b-5p
- hsa-miR-3919
- hsa-miR-4468
- hsa-miR-5197-3p
- hsa-miR-6081
- hsa-miR-6809-5p
- hsa-miR-877-5p
- hsa-miR-92a-3p
- hsa-miR-93-3p
- hsa-miR-939-5p
- hsa-miR-98-5p

microRNA set: protein localization to astral microtubule (GO:1902888)
